Organism: Drosophila melanogaster
Source: Gene Ontology annotations
Aspect: biological process
Evidence codes: IBA biological aspect of ancestor; IGI genetic interaction; IMP mutant phenotype

Genes annotated directly (21):
- m (miniature): involved in, IMP PMID:20152178; IBA
- ttk (tramtrack): involved in, IMP PMID:17881489
- dyl (dusky-like): involved in, IMP PMID:20152178
- msn (misshapen): involved in, IMP PMID:16794032
- tyn (trynity): involved in, IMP PMID:20152178
- hop (hopscotch): involved in, IMP PMID:19934015
- RhoGEF2 (Rho guanine nucleotide exchange factor 2): involved in, IGI with fog PMID:9428514; IMP PMID:9428514
- Rab35 (Rab35): involved in, IMP PMID:28883443
- zye (zye): involved in, IMP PMID:20152178; IBA
- WASp (WASp): involved in, IMP PMID:19934015
- nyo (nyobe): involved in, IMP PMID:20152178
- upd1 (unpaired 1): involved in, IMP PMID:19934015
- pyd (polychaetoid): involved in, IMP PMID:21508316
- PDZ-GEF (PDZ domain-containing guanine nucleotide exchange factor): involved in, IMP PMID:16818452
- Rap1 (Rap1 GTPase): involved in, IMP PMID:16818452
- dia (diaphanous): involved in, IMP PMID:18256194; IMP PMID:19934015
- mey (morpheyus): involved in, IMP PMID:20152178
- Rho1 (Rho1): involved in, IMP PMID:18585373
- neo (neyo): involved in, IMP PMID:20152178
- bnk (bottleneck): involved in, IMP PMID:24798734
- cta (concertina): involved in, IMP PMID:1899050

Further genes annotated to more specific terms (9):
- Rac1 (Rac1)
- Rab11 (Rab11)
- FER (FER tyrosine kinase)
- slpr (slipper)
- scaf (scarface)
- Rac2 (Rac2)
- Dok (Downstream of kinase)
- Shark (SH2 ankyrin repeat kinase)
- Mtl (Mig-2-like)

GO term: regulation of embryonic cell shape
Any process that modulates the surface configuration of an embryonic cell.
Identifier: GO:0016476
Parent terms: is a regulation of cell shape; is a regulation of embryonic development
Child terms with annotated genes: dorsal closure, elongation of leading edge cells (9)
